Organism: Homo sapiens
Source: miEAA, miRTarBase mature

microRNAs (7):
- hsa-miR-183-5p
- hsa-miR-296-3p
- hsa-miR-4455
- hsa-miR-31-5p
- hsa-miR-574-5p
- hsa-miR-155-5p
- hsa-miR-6867-5p

microRNA set: DOCK1
